Phenotype: increased cell population growth on mannitol carbon source
Species: Schizosaccharomyces pombe
Database: PomBase single-locus phenotype annotations
Description: A vegetative cell population growth phenotype in which cell growth is increased relative to normal in a medium containing mannitol as the carbon source.
Identifier: FYPO:0009098
Synonyms: increased vegetative cell growth on mannitol carbon source
Parent terms: is a increased vegetative cell population growth

Genes whose perturbation gives this phenotype (346):
- abc3: abc3delta (deletion, cell growth assay) PMID:37787768
- acp2: acp2delta (deletion, cell growth assay) PMID:37787768
- ada1: ada1delta (deletion, cell growth assay) PMID:37787768
- adg1: adg1delta (deletion, cell growth assay) PMID:37787768
- adn2: adn2delta (deletion, cell growth assay) PMID:37787768
- adn3: adn3delta (deletion, cell growth assay) PMID:37787768
- agn1: agn1delta (deletion, cell growth assay) PMID:37787768
- ago1: ago1delta (deletion, cell growth assay) PMID:37787768
- aha1: aha1delta (deletion, cell growth assay) PMID:37787768
- akr7: akr7delta (deletion, cell growth assay) PMID:37787768
- alg12: alg12delta (deletion, cell growth assay) PMID:37787768
- aly3: aly3delta (deletion, cell growth assay) PMID:37787768
- apl5: apl5delta (deletion, cell growth assay) PMID:37787768
- apl6: apl6delta (deletion, cell growth assay) PMID:37787768
- app1: app1delta (deletion, cell growth assay) PMID:37787768
- arv1: arv1delta (deletion, cell growth assay) PMID:37787768
- ask1 (DASH complex subunit Ask1): ask1delta (deletion, cell growth assay) PMID:37787768
- asl1: asl1delta (deletion, cell growth assay) PMID:37787768
- atg6: atg6delta (deletion, cell growth assay) PMID:37787768
- atp3: atp3delta (deletion, cell growth assay) PMID:37787768
- bit61 (Protor homolog, Bit61): bit61delta (deletion, cell growth assay) PMID:37787768
- brc1: brc1delta (deletion, cell growth assay) PMID:37787768
- brl2: brl2delta (deletion, cell growth assay) PMID:37787768
- bud20: bud20delta (deletion, cell growth assay) PMID:37787768
- bun107: bun107delta (deletion, cell growth assay) PMID:37787768
- but1: but1delta (deletion, cell growth assay) PMID:37787768
- but2: but2delta (deletion, cell growth assay) PMID:37787768
- byr3: byr3delta (deletion, cell growth assay) PMID:37787768
- bzz1: bzz1delta (deletion, cell growth assay) PMID:37787768
- caf1: caf1delta (deletion, cell growth assay) PMID:37787768
- cap1: cap1delta (deletion, cell growth assay) PMID:37787768
- cbf12: cbf12delta (deletion, cell growth assay) PMID:37787768
- cbp1: cbp1delta (deletion, cell growth assay) PMID:37787768
- ccp1: ccp1delta (deletion, cell growth assay) PMID:37787768
- ccs1: ccs1delta (deletion, cell growth assay) PMID:37787768
- cgs2: cgs2delta (deletion, cell growth assay) PMID:37787768
- chp1: chp1delta (deletion, cell growth assay) PMID:37787768
- cid12: cid12delta (deletion, cell growth assay) PMID:37787768
- cig2: cig2delta (deletion, cell growth assay) PMID:37787768
- cip2: cip2delta (deletion, cell growth assay) PMID:37787768
- cki3: cki3delta (deletion, cell growth assay) PMID:37787768
- clp1: clp1delta (deletion, cell growth assay) PMID:37787768
- clr4: clr4delta (deletion, cell growth assay) PMID:37787768
- cnt5: cnt5delta (deletion, cell growth assay) PMID:37787768
- cox6: cox6delta (deletion, cell growth assay) PMID:37787768
- cpc2: cpc2delta (deletion, cell growth assay) PMID:37787768
- cph1: cph1delta (deletion, cell growth assay) PMID:37787768
- csn5: csn5delta (deletion, cell growth assay) PMID:37787768
- csr101: csr101delta (deletion, cell growth assay) PMID:37787768
- css1: css1delta (deletion, cell growth assay) PMID:37787768
- cwf19: cwf19delta (deletion, cell growth assay) PMID:37787768
- cyr1: cyr1delta (deletion, cell growth assay) PMID:37787768
- cyt2: cyt2delta (deletion, cell growth assay) PMID:37787768
- dad2: dad2delta (deletion, cell growth assay) PMID:37787768
- dad3: dad3delta (deletion, cell growth assay) PMID:37787768
- dcd1: dcd1delta (deletion, cell growth assay) PMID:37787768
- dip1: dip1delta (deletion, cell growth assay) PMID:37787768
- dlc1: dlc1delta (deletion, cell growth assay) PMID:37787768
- dlc2: dlc2delta (deletion, cell growth assay) PMID:37787768
- dre4: dre4delta (deletion, cell growth assay) PMID:37787768
- dus3: dus3delta (deletion, cell growth assay) PMID:37787768
- eap1 (eIF4E-associated protein Eap1): eap1delta (deletion, cell growth assay) PMID:37787768
- ebp1 (protein Ebp1): ebp1delta (deletion, cell growth assay) PMID:37787768
- ebs1: esl1delta (deletion, cell growth assay) PMID:37787768
- ecm14: ecm14delta (deletion, cell growth assay) PMID:37787768
- ecm33: ecm33delta (deletion, cell growth assay) PMID:37787768
- efc25 (Ras guanine nucleotide exchange factor efc25): efc25delta (deletion, cell growth assay) PMID:37787768
- ely5: ely5delta (deletion, cell growth assay) PMID:37787768
- end3: end3delta (deletion, cell growth assay) PMID:37787768
- eng1: eng1delta (deletion, cell growth assay) PMID:37787768
- eng2: eng2delta (deletion, cell growth assay) PMID:37787768
- eno101: eno101delta (deletion, cell growth assay) PMID:37787768
- ept1: ept1delta (deletion, cell growth assay) PMID:37787768
- erg2: erg2delta (deletion, cell growth assay) PMID:37787768
- erg28: erg28delta (deletion, cell growth assay) PMID:37787768
- erp2: erp2delta (deletion, cell growth assay) PMID:37787768
- exg3: exg3delta (deletion, cell growth assay) PMID:37787768
- fab1: fab1delta (deletion, cell growth assay) PMID:37787768
- fep1: fep1delta (deletion, cell growth assay) PMID:37787768
- fft2: fft2delta (deletion, cell growth assay) PMID:37787768
- for3 (formin For3): for3delta (deletion, cell growth assay) PMID:37787768
- gap1: gap1delta (deletion, cell growth assay) PMID:37787768
- gbs1: gbs1delta (deletion, cell growth assay) PMID:37787768
- gcd1: gcd1delta (deletion, cell growth assay) PMID:37787768
- gem1: gem1delta (deletion, cell growth assay) PMID:37787768
- get4: get4delta (deletion, cell growth assay) PMID:37787768
- ght3: ght3delta (deletion, cell growth assay) PMID:37787768
- git5: git5delta (deletion, cell growth assay) PMID:37787768
- glt1: glt1delta (deletion, cell growth assay) PMID:37787768
- gma12: gma12delta (deletion, cell growth assay) PMID:37787768
- gpa2: gpa2delta (deletion, cell growth assay) PMID:37787768
- gpp74: gpp74delta (deletion, cell growth assay) PMID:37787768
- gpt1: gpt1delta (deletion, cell growth assay) PMID:37787768
- grh1: grh1delta (deletion, cell growth assay) PMID:37787768
- gsk31: gsk31delta (deletion, cell growth assay) PMID:37787768
- gyp1: gyp1delta (deletion, cell growth assay) PMID:37787768
- gyp51 (GTPase-activating protein Gyp51): gyp51delta (deletion, cell growth assay) PMID:37787768
- hal3: hal3delta (deletion, cell growth assay) PMID:37787768
- hem3: hem3delta (deletion, cell growth assay) PMID:37787768
- hen1: hen1delta (deletion, cell growth assay) PMID:37787768
- hhf1 (histone H4 h4.1): hhf1delta (deletion, cell growth assay) PMID:37787768
- hhf2: hhf2delta (deletion, cell growth assay) PMID:37787768
- hip1: hip1delta (deletion, cell growth assay) PMID:37787768
- hob3 (BAR adaptor protein Hob3): hob3delta (deletion, cell growth assay) PMID:37787768
- hpt1: hpt1delta (deletion, cell growth assay) PMID:37787768
- hpz2: hpz2delta (deletion, cell growth assay) PMID:37787768
- hry1 (cation-binding HHE domain-containing protein): hry1delta (deletion, cell growth assay) PMID:37787768
- hus1 (checkpoint clamp complex protein Hus1): hus1delta (deletion, cell growth assay) PMID:37787768
- hut1 (UDP-galactose transporter HUT1): hut1delta (deletion, cell growth assay) PMID:37787768
- iec3: iec3delta (deletion, cell growth assay) PMID:37787768
- ies6: ies6delta (deletion, cell growth assay) PMID:37787768
- igo1: igo1delta (deletion, cell growth assay) PMID:37787768
- imt3: imt3delta (deletion, cell growth assay) PMID:37787768
- ipk1: ipk1delta (deletion, cell growth assay) PMID:37787768
- isn1: isn1delta (deletion, cell growth assay) PMID:37787768
- ivn1: ivn1delta (deletion, cell growth assay) PMID:37787768
- jmj1: jmj1delta (deletion, cell growth assay) PMID:37787768
- ker1: ker1delta (deletion, cell growth assay) PMID:37787768
- klp6: klp6delta (deletion, cell growth assay) PMID:37787768
- lag1 (sphingosine N-acyltransferase Lag1): lag1delta (deletion, cell growth assay) PMID:37787768
- ldb1 (LIM domain binding protein): ldb1delta (deletion, cell growth assay) PMID:37787768
- lem2: lem2delta (deletion, cell growth assay) PMID:37787768
- lnp1: lnp1delta (deletion, cell growth assay) PMID:37787768
- mac1: mac1delta (deletion, cell growth assay) PMID:37787768
- man1 (LEM domain-containing protein Man1): man1delta (deletion, cell growth assay) PMID:37787768
- mas5 (DNAJ domain-containing protein Mas5): mas5delta (deletion, cell growth assay) PMID:37787768
- mbx1: mbx1delta (deletion, cell growth assay) PMID:37787768
- mde3: mde3delta (deletion, cell growth assay) PMID:37787768
- mep33: mep33delta (deletion, cell growth assay) PMID:37787768
- mex67: mex67delta (deletion, cell growth assay) PMID:37787768
- mfm3: mfm3delta (deletion, cell growth assay) PMID:37787768
- mid2: mid2delta (deletion, cell growth assay) PMID:37787768
- mim1 (MIM complex subunit Mim1): mim1delta (deletion, cell growth assay) PMID:37787768
- mmb1: mmb1delta (deletion, cell growth assay) PMID:37787768
- mmc1: mmc1delta (deletion, cell growth assay) PMID:37787768
- moa1: moa1delta (deletion, cell growth assay) PMID:37787768
- mpa1: mpa1delta (deletion, cell growth assay) PMID:37787768
- mrt4: mrt4delta (deletion, cell growth assay) PMID:37787768
- mso1: mso1delta (deletion, cell growth assay) PMID:37787768
- mug45: mug45delta (deletion, cell growth assay) PMID:37787768
- mus7: mus7delta (deletion, cell growth assay) PMID:37787768
- myo52 (myosin type V): myo52delta (deletion, cell growth assay) PMID:37787768
- myp2: myp2delta (deletion, cell growth assay) PMID:37787768
- naa35: naa35delta (deletion, cell growth assay) PMID:37787768
- naa38: naa38delta (deletion, cell growth assay) PMID:37787768
- nab2: nab2delta (deletion, cell growth assay) PMID:37787768
- nas6: nas6delta (deletion, cell growth assay) PMID:37787768
- not2: not2delta (deletion, cell growth assay) PMID:37787768
- not3: not3delta (deletion, cell growth assay) PMID:37787768
- npc2: npc2delta (deletion, cell growth assay) PMID:37787768
- npr2: npr2delta (deletion, cell growth assay) PMID:37787768
- nto1: nto1delta (deletion, cell growth assay) PMID:37787768
- nts1: nts1delta (deletion, cell growth assay) PMID:37787768
- nup124: nup124delta (deletion, cell growth assay) PMID:37787768
- nup132: nup132delta (deletion, cell growth assay) PMID:37787768
- nup37: nup37delta (deletion, cell growth assay) PMID:37787768
- nup40 (nucleoporin Nup40): nup40delta (deletion, cell growth assay) PMID:37787768
- nup61: nup61delta (deletion, cell growth assay) PMID:37787768
- nur1 (protein nur1): nur1delta (deletion, cell growth assay) PMID:37787768
- nxt1: nxt1delta (deletion, cell growth assay) PMID:37787768
- oca8: oca8delta (deletion, cell growth assay) PMID:37787768
- ogm4 (ER membrane O-mannosyltransferase Ogm4): ogm4delta (deletion, cell growth assay) PMID:37787768
- oma1: oma1delta (deletion, cell growth assay) PMID:37787768
- otg3: otg3delta (deletion, cell growth assay) PMID:37787768
- pac4: pac4delta (deletion, cell growth assay) PMID:37787768
- pan1: pan1delta (deletion, cell growth assay) PMID:37787768
- pcf2: pcf2delta (deletion, cell growth assay) PMID:37787768
- pdc202: pdc202delta (deletion, cell growth assay) PMID:37787768
- pdk1: pdk1delta (deletion, cell growth assay) PMID:37787768
- pdx1: pdx1delta (deletion, cell growth assay) PMID:37787768
- pet1: pet1delta (deletion, cell growth assay) PMID:37787768
- pet2: pet2delta (deletion, cell growth assay) PMID:37787768
- pfd2: pfd2delta (deletion, cell growth assay) PMID:37787768
- phb2: phb2delta (deletion, cell growth assay) PMID:37787768
- pin1: pin1delta (deletion, cell growth assay) PMID:37787768
- pli1: pli1delta (deletion, cell growth assay) PMID:37787768
- pnk1: pnk1delta (deletion, cell growth assay) PMID:37787768
- ppk11: ppk11delta (deletion, cell growth assay) PMID:37787768
- ppk16: ppk16delta (deletion, cell growth assay) PMID:37787768
- ppk26: pan302delta (deletion, cell growth assay) PMID:37787768
- ppk38: ppk38delta (deletion, cell growth assay) PMID:37787768
- prm1: prm1delta (deletion, cell growth assay) PMID:37787768
- prt1: prt1delta (deletion, cell growth assay) PMID:37787768
- ptc2: ptc2delta (deletion, cell growth assay) PMID:37787768
- ptf2: ptf2delta (deletion, cell growth assay) PMID:37787768
- puf6: puf6delta (deletion, cell growth assay) PMID:37787768
- pun1: pun1delta (deletion, cell growth assay) PMID:37787768
- pvg2: pvg2delta (deletion, cell growth assay) PMID:37787768
- pvg3: pvg3delta (deletion, cell growth assay) PMID:37787768
- pvg5: pvg5delta (deletion, cell growth assay) PMID:37787768
- pxl1: pxl1delta (deletion, cell growth assay) PMID:37787768
- rad1: rad1delta (deletion, cell growth assay) PMID:37787768
- rad8: rad8delta (deletion, cell growth assay) PMID:37787768
- rbd4: rbd4delta (deletion, cell growth assay) PMID:37787768
- rbm10: rbm10delta (deletion, cell growth assay) PMID:37787768
- res2: res2delta (deletion, cell growth assay) PMID:37787768
- rex1: rex1delta (deletion, cell growth assay) PMID:37787768
- rga10: rga10delta (deletion, cell growth assay) PMID:37787768
- rgp1: rgp1delta (deletion, cell growth assay) PMID:37787768
- rgs1: rgs1delta (deletion, cell growth assay) PMID:37787768
- rhs1: rhs1delta (deletion, cell growth assay) PMID:37787768
- ric1: ric1delta (deletion, cell growth assay) PMID:37787768
- rip1: rip1delta (deletion, cell growth assay) PMID:37787768
- rod1: rod1delta (deletion, cell growth assay) PMID:37787768
- rog1: rog1delta (deletion, cell growth assay) PMID:37787768
- rox3 (mediator complex subunit Med19): rox3delta (deletion, cell growth assay) PMID:37787768
- rpl1002 (60S ribosomal protein L10): rpl1002delta (deletion, cell growth assay) PMID:37787768
- rpl1201: rpl1201delta (deletion, cell growth assay) PMID:37787768
- rpl15: rpl15delta (deletion, cell growth assay) PMID:37787768
- rpl2001: rpl2001delta (deletion, cell growth assay) PMID:37787768
- rpl2102: rpl2102delta (deletion, cell growth assay) PMID:37787768
- rpl2301 (60S ribosomal protein L23): rpl2301delta (deletion, cell growth assay) PMID:37787768
- rpl2401: rpl2401delta (deletion, cell growth assay) PMID:37787768
- rpl2801: rpl2801delta (deletion, cell growth assay) PMID:37787768
- rpl35A02: rpl35A02delta (deletion, cell growth assay) PMID:37787768
- rpl4302: rpl4302delta (deletion, cell growth assay) PMID:37787768
- rpn10: rpn10delta (deletion, cell growth assay) PMID:37787768
- rpn502: rpn502delta (deletion, cell growth assay) PMID:37787768
- rpp103: rpp103delta (deletion, cell growth assay) PMID:37787768
- rps1101: rps1101delta (deletion, cell growth assay) PMID:37787768
- rps1502: rps1502delta (deletion, cell growth assay) PMID:37787768
- rps1701: rps1701delta (deletion, cell growth assay) PMID:37787768
- rps1801: rps1801delta (deletion, cell growth assay) PMID:37787768
- rps1902: rps1902delta (deletion, cell growth assay) PMID:37787768
- rps2202: rps2202delta (deletion, cell growth assay) PMID:37787768
- rps23: rps23delta (deletion, cell growth assay) PMID:37787768
- rps2401 (40S ribosomal protein eS24): rps2401delta (deletion, cell growth assay) PMID:37787768
- rps403: rps403delta (deletion, cell growth assay) PMID:37787768
- rps801: rps801delta (deletion, cell growth assay) PMID:37787768
- rpt6: rpt6delta (deletion, cell growth assay) PMID:37787768
- rqt2: rqt2delta (deletion, cell growth assay) PMID:37787768
- rqt4: rqt4delta (deletion, cell growth assay) PMID:37787768
- rsv1 (DNA-binding transcription repressor Rsv1): rsv1delta (deletion, cell growth assay) PMID:37787768
- ryh1: ryh1delta (deletion, cell growth assay) PMID:37787768
- saf1: saf1delta (deletion, cell growth assay) PMID:37787768
- sck2: sck2delta (deletion, cell growth assay) PMID:37787768
- sco1 (copper chaperone Sco1): sco1delta (deletion, cell growth assay) PMID:37787768
- sec6102: ssh1delta (deletion, cell growth assay) PMID:37787768
- sep1: sep1delta (deletion, cell growth assay) PMID:37787768
- ser1: ser1delta (deletion, cell growth assay) PMID:37787768
- set6: set6delta (deletion, cell growth assay) PMID:37787768
- sey1 (GTP-binding protein Sey1): sey1delta (deletion, cell growth assay) PMID:37787768
- sgp1: sgp1delta (deletion, cell growth assay) PMID:37787768
- shd1: shd1delta (deletion, cell growth assay) PMID:37787768
- sim3: sim3delta (deletion, cell growth assay) PMID:37787768
- ski3: ski3delta (deletion, cell growth assay) PMID:37787768
- sla1: sla1delta (deletion, cell growth assay) PMID:37787768
- slm9: slm9delta (deletion, cell growth assay) PMID:37787768
- snf30: snf30delta (deletion, cell growth assay) PMID:37787768
- snf5: snf5delta (deletion, cell growth assay) PMID:37787768
- snf59: snf59delta (deletion, cell growth assay) PMID:37787768
- spc19: spc19delta (deletion, cell growth assay) PMID:37787768
- spc2: spc2delta (deletion, cell growth assay) PMID:37787768
- spn3: spn3delta (deletion, cell growth assay) PMID:37787768
- spn4 (septin Spn4): spn4delta (deletion, cell growth assay) PMID:37787768
- SPOM_SPAC1002.20: SPAC1002.20delta (deletion, cell growth assay) PMID:37787768
- SPOM_SPAC11D3.10: SPAC11D3.10delta (deletion, cell growth assay) PMID:37787768
- SPOM_SPAC1687.07: SPAC1687.07delta (deletion, cell growth assay) PMID:37787768
- SPOM_SPAC1786.04: SPAC1786.04delta (deletion, cell growth assay) PMID:37787768
- SPOM_SPAC1834.10C: SPAC1834.10cdelta (deletion, cell growth assay) PMID:37787768
- SPOM_SPAC18G6.13: eas1delta (deletion, cell growth assay) PMID:37787768
- SPOM_SPAC1F12.10C: SPAC1F12.10cdelta (deletion, cell growth assay) PMID:37787768
- SPOM_SPAC1F5.03C: SPAC1F5.03cdelta (deletion, cell growth assay) PMID:37787768
- SPOM_SPAC22A12.14C: SPAC22A12.14cdelta (deletion, cell growth assay) PMID:37787768
- SPOM_SPAC27E2.11C: SPAC27E2.11cdelta (deletion, cell growth assay) PMID:37787768
- SPOM_SPAC30D11.14C: SPAC30D11.14cdelta (deletion, cell growth assay) PMID:37787768
- SPOM_SPAC3C7.04: SPAC3C7.04delta (deletion, cell growth assay) PMID:37787768
- SPOM_SPAC3C7.13C: SPAC3C7.13cdelta (deletion, cell growth assay) PMID:37787768
- SPOM_SPAC3H8.08C (transcription factor): SPAC3H8.08cdelta (deletion, cell growth assay) PMID:37787768
- SPOM_SPAC4G8.04: SPAC4G8.04delta (deletion, cell growth assay) PMID:37787768
- SPOM_SPAC5H10.07: SPAC5H10.07delta (deletion, cell growth assay) PMID:37787768
- SPOM_SPAC607.02C: SPAC607.02cdelta (deletion, cell growth assay) PMID:37787768
- SPOM_SPAC683.03 (uncharacterized protein): SPAC683.03delta (deletion, cell growth assay) PMID:37787768
- SPOM_SPAC8E11.04C (palmitoyl-(protein) hydrolase): pah1delta (deletion, cell growth assay) PMID:37787768
- SPOM_SPAC8E11.05C: laa2delta (deletion, cell growth assay) PMID:37787768
- SPOM_SPAC9.02C: SPAC9.02cdelta (deletion, cell growth assay) PMID:37787768
- SPOM_SPACUNK4.09: SPACUNK4.09delta (deletion, cell growth assay) PMID:37787768
- SPOM_SPAP27G11.16 (uncharacterized protein): SPAP27G11.16delta (deletion, cell growth assay) PMID:37787768
- SPOM_SPAPB24D3.03: agm2delta (deletion, cell growth assay) PMID:37787768
- SPOM_SPBC106.03: SPBC106.03delta (deletion, cell growth assay) PMID:37787768
- SPOM_SPBC1604.12: SPBC1604.12delta (deletion, cell growth assay) PMID:37787768
- SPOM_SPBC24C6.09C: SPBC24C6.09cdelta (deletion, cell growth assay) PMID:37787768
- SPOM_SPBC557.02C: SPBC557.02cdelta (deletion, cell growth assay) PMID:37787768
- SPOM_SPBC776.06C: SPBC776.06cdelta (deletion, cell growth assay) PMID:37787768
- SPOM_SPBC9B6.11C: SPBC9B6.11cdelta (deletion, cell growth assay) PMID:37787768
- SPOM_SPBPB10D8.07C: ssu4delta (deletion, cell growth assay) PMID:37787768
- SPOM_SPCC1259.08 (uncharacterized protein): SPCC1259.08delta (deletion, cell growth assay) PMID:37787768
- SPOM_SPCC126.08C: SPCC126.08cdelta (deletion, cell growth assay) PMID:37787768
- SPOM_SPCC18.17C: hsm3delta (deletion, cell growth assay) PMID:37787768
- SPOM_SPCC1840.07C: SPCC1840.07cdelta (deletion, cell growth assay) PMID:37787768
- SPOM_SPCC24B10.18: SPCC24B10.18delta (deletion, cell growth assay) PMID:37787768
- SPOM_SPCC320.03: rgt1delta (deletion, cell growth assay) PMID:37787768
- SPOM_SPCC569.07: SPCC569.07delta (deletion, cell growth assay) PMID:37787768
- SPOM_SPCC584.13: SPCC584.13delta (deletion, cell growth assay) PMID:37787768
- SPOM_SPCC594.02C: SPCC594.02cdelta (deletion, cell growth assay) PMID:37787768
- SPOM_SPCC594.04C: SPCC594.04cdelta (deletion, cell growth assay) PMID:37787768
- SPOM_SPCC63.06: wdr89delta (deletion, cell growth assay) PMID:37787768
- SPOM_SPCC663.15C: SPCC663.15cdelta (deletion, cell growth assay) PMID:37787768
- SPOM_SPCC736.13: SPCC736.13delta (deletion, cell growth assay) PMID:37787768
- SPOM_SPCPB1C11.03: SPCPB1C11.03delta (deletion, cell growth assay) PMID:37787768
- spt6: spt6delta (deletion, cell growth assay) PMID:37787768
- sti1: sti1delta (deletion, cell growth assay) PMID:37787768
- sur2: sur2delta (deletion, cell growth assay) PMID:37787768
- sus1: sus1delta (deletion, cell growth assay) PMID:37787768
- svf1: svf1delta (deletion, cell growth assay) PMID:37787768
- swc3: swc3delta (deletion, cell growth assay) PMID:37787768
- swd22: swd22delta (deletion, cell growth assay) PMID:37787768
- swi6: swi6delta (deletion, cell growth assay) PMID:37787768
- swr1: swr1delta (deletion, cell growth assay) PMID:37787768
- syj1: syj1delta (deletion, cell growth assay) PMID:37787768
- tas3: tas3delta (deletion, cell growth assay) PMID:37787768
- tea2: tea2delta (deletion, cell growth assay) PMID:37787768
- tim13: tim13delta (deletion, cell growth assay) PMID:37787768
- tim18: sdh4delta (deletion, cell growth assay) PMID:37787768
- tps2: tps2delta (deletion, cell growth assay) PMID:37787768
- tri1 (CAF1 family ribonuclease): tri1delta (deletion, cell growth assay) PMID:37787768
- trk1: trk1delta (deletion, cell growth assay) PMID:37787768
- trm402: trm402delta (deletion, cell growth assay) PMID:37787768
- tsc1: tsc1delta (deletion, cell growth assay) PMID:37787768
- tsc2 (Rheb GAP, tuberin Tsc2): tsc2delta (deletion, cell growth assay) PMID:37787768
- twf1: twf1delta (deletion, cell growth assay) PMID:37787768
- ubc1: ubc1delta (deletion, cell growth assay) PMID:37787768
- ubc13: ubc13delta (deletion, cell growth assay) PMID:37787768
- ubc15: ubc15delta (deletion, cell growth assay) PMID:37787768
- ubi1: ubi1delta (deletion, cell growth assay) PMID:37787768
- ubi2: ubi2delta (deletion, cell growth assay) PMID:37787768
- ubp11: ubp11delta (deletion, cell growth assay) PMID:37787768
- uds1: uds1delta (deletion, cell growth assay) PMID:37787768
- ugp1: ugp1delta (deletion, cell growth assay) PMID:37787768
- uro1: uro1delta (deletion, cell growth assay) PMID:37787768
- utp16: utp16delta (deletion, cell growth assay) PMID:37787768
- vac7: vac7delta (deletion, cell growth assay) PMID:37787768
- vba2: vba2delta (deletion, cell growth assay) PMID:37787768
- vip1: vip1delta (deletion, cell growth assay) PMID:37787768
- vms1: vms1delta (deletion, cell growth assay) PMID:37787768
- vps11: vps11delta (deletion, cell growth assay) PMID:37787768
- vps38: vps38delta (deletion, cell growth assay) PMID:37787768
- vsl1: vsl1delta (deletion, cell growth assay) PMID:37787768
- whi2: whi2delta (deletion, cell growth assay) PMID:37787768
- wis4 (MAP kinase kinase kinase Wis4): wis4delta (deletion, cell growth assay) PMID:37787768
- xdj1: xdj1delta (deletion, cell growth assay) PMID:37787768
- yap18: yap18delta (deletion, cell growth assay) PMID:37787768
- ynd1: ynd1delta (deletion, cell growth assay) PMID:37787768
- yox1: yox1delta (deletion, cell growth assay) PMID:37787768
- ysp2: ysp2delta (deletion, cell growth assay) PMID:37787768
- zhf1: zhf1delta (deletion, cell growth assay) PMID:37787768
